Set: kcnq5
Species: Homo sapiens
Database: Harmonizome dataset GeneRIF Biological Term Annotations
Description: potassium channel, voltage gated KQT-like subfamily Q, member 5. This gene is a member of the KCNQ potassium channel gene family that is differentially expressed in subregions of the brain and in skeletal muscle. The protein encoded by this gene yields currents that activate slowly with depolarization and can form heteromeric channels with the protein encoded by the KCNQ3 gene. Currents expressed from this protein have voltage dependences and inhibitor sensitivities in common with M-currents. They are also inhibited by M1 muscarinic receptor activation. Multiple transcript variants encoding different isoforms have been found for this gene. [provided by RefSeq, May 2009] (NCBI Entrez Gene Database, 56479)
Set type: biological term
Association: gene-biological term associations from literature-supported statements describing functions of genes
Measurement: association by literature curation

Genes (3):
CTCF KCNQ1 KCNQ5
